Organism: Bos taurus
Source: Gene Ontology annotations
Aspect: biological process
Evidence codes: ISS sequence or structural similarity

Genes annotated directly (1):
- SMC1A (structural maintenance of chromosomes 1A): involved in, ISS

Further genes annotated to more specific terms (1):
- FBH1 (F-box DNA helicase 1)

GO term: response to DNA damage checkpoint signaling
A process that occurs in response to signals generated as a result of DNA damage checkpoint signaling.
Identifier: GO:0072423
Synonyms: DNA damage checkpoint effector process; response to signal involved in DNA damage checkpoint
Parent terms: is a response to DNA integrity checkpoint signaling
Child terms with annotated genes: response to intra-S DNA damage checkpoint signaling (1)
